Organism: Homo sapiens
Source: DisGeNET, all sources
Class: Sign or Symptom

Score below 0.1, mostly text-mined (24):
- CACNA1A (calcium voltage-gated channel subunit alpha1 A)
- PSEN1 (presenilin 1)
- SPG7 (SPG7 matrix AAA peptidase subunit, paraplegin)
- APP (amyloid beta precursor protein)
- ATP1A2 (ATPase Na+/K+ transporting subunit alpha 2)
- CAPG (capping actin protein, gelsolin like)
- GAD1 (glutamate decarboxylase 1)
- CD46 (CD46 molecule)
- PRNP (prion protein (Kanno blood group))
- ATXN1 (ataxin 1)
- PLA2G6 (phospholipase A2 group VI)
- ZFYVE9 (zinc finger FYVE-type containing 9)
- ABCB6 (ATP binding cassette subfamily B member 6 (LAN blood group))
- KIF1C (kinesin family member 1C)
- POLR3A (RNA polymerase III subunit A)
- FLVCR1 (FLVCR choline and heme transporter 1)
- THG1L (tRNA-histidine guanylyltransferase 1 like)
- SLC50A1 (solute carrier family 50 member 1)
- SAR1A (secretion associated Ras related GTPase 1A)
- GJC2 (gap junction protein gamma 2)
- ALS2 (alsin Rho guanine nucleotide exchange factor ALS2)
- REEP1 (receptor accessory protein 1)
- SPG11 (SPG11 vesicle trafficking associated, spatacsin)
- UCN3 (urocortin 3)

Disease: Cerebellar signs
UMLS: C0742038
